spastic ataxia 3
Homo sapiens, GenCC gene-disease validity submissions

Identifier: MONDO:0012664

Genes (1):
- MARS2 (methionyl-tRNA synthetase 2, mitochondrial): moderate (autosomal recessive, Genomics England PanelApp); limited (autosomal recessive, Labcorp Genetics (formerly Invitae)) PMID:22448145
